Gene list: hsa-miR-520f
Species: Homo sapiens
Database: Harmonizome dataset TargetScan Predicted Nonconserved microRNA Targets
Link: http://www.targetscan.org/cgi-bin/targetscan/vert_70/targetscan.cgi?mirg=hsa-miR-520f
Set type: microRNA
Association: target gene-microRNA associations predicted using nonconserved miRNA seed sequences
Measurement: association by computational motif search

Genes (269):
TMSB4Y, RDH5, CNOT11, LYRM1, MSTO1, EIF2AK1, ADAM9, ARL17B, KRT20, BKGD, CDCA4, MUC7, TMEM14A, NAP1L1, TTC8, IKBIP, STXBP5, LRP5L, ADCY10, PCGF3, MRO, GLRB, SMDT1, CHMP1B, TNFRSF19,
MRPL22, CCDC91, RHOBTB1, RANBP2, NXT2, ZNF711, VNN1, USP6NL, ARL17A, KLK8, CXCL1, GLUL, CERS3, DAZL, KASH5, SPTLC1, RCBTB2, SYCP2, PMPCB, PACC1, SLC26A4, SLC25A40, MARF1, ZBTB37, LATS1,
BCL2L15, CENPF, CNTN3, MKLN1, PRH2, COG6, SLC49A4, IL17A, LARP1B, LRRC69, IFT74, TXK, WHAMM, PACRGL, ARPC1B, ZNF695, AAK1, POTEA, MMP26, STK4, ZBED8, GFRA1, ARSF, CROT, USH2A,
NUDT3, AQP9, C6orf15, GDAP2, SH2D1A, TRIM32, PLXNC1, TMPRSS11F, CYB5R1, RPS10-NUDT3, ZNF700, DCAF1, FBXO3, TCAIM, TRAPPC8, LPL, KBTBD8, ANKRD55, SLC12A1, MICA, C9orf78, PHF12, KCTD10, SUOX, PLEKHS1,
ELAC2, TWSG1, DENND1B, NSMF, SLC16A10, CDK3, SLC5A9, HHIPL2, YDJC, SLC2A2, MTRF1L, PRICKLE1, QRSL1, COLEC12, AGGF1, SYT14, RNH1, MIB1, NFX1, NHLRC1, RAB11FIP5, SH3GLB1, TATDN3, ADAMTSL5, TUBB1,
YAP1, ZC3H11A, RPL36A, LGI1, LGI2, DNMBP, SLMAP, MBLAC2, AKAP19, LMOD3, TRAK1, HTR1F, AQP4, SETD9, MYO15A, ABCG2, PALM3, PRRX1, GOLT1B, MED8, UBR3, SNX30, TAF7L, RSRC2, CAMK2N1,
ERMN, GPR52, KCTD9, CILP, SUPT3H, SRRT, ZNF804A, APOBEC3H, CNRIP1, TMEM168, C2orf69, ITIH5, TRAF6, PRDM10, NSMCE3, GSTCD, ZSCAN22, SZT2, NDUFAF5, GPR34, BCL10, THAP5, SCIMP, CD44, KBTBD3,
ATP2C1, ABCC5, CD2, RFX3, CYB5D2, CYB5R4, NDFIP1, GTPBP4, MTURN, STRIP2, ICAM1, RBM46, ANK2, NRP1, EIF3J, KDM1B, PTGFR, CD36, ZDHHC24, CFL2, UBE2Q2, GINS3, ANKRD26, SCEL, MPP3,
UFL1, COX7B, SAMTOR, IGSF10, MAP3K6, FGR, CTSS, LIG4, NLRP3, GIN1, IFT70B, CDY1, HNRNPA2B1, ACSBG2, HNMT, NR4A3, ABCA5, TUSC2, LYZL6, PTGR3, FDX1, ERMP1, CDY1B, TEX30, ZKSCAN1,
TEX56P, KCTD4, CCDC144A, HABP4, FXYD5, APOBEC4, FANCA, HFE, EEIG2, SCARB2, XPNPEP3, ZFP1, DPY19L3, LAMP5, TRIM6, STOML3, C9orf72, AOPEP, TMEM237, SLC13A1, DCAF6, EYA2, EPS8, OLFM3, CRP,
ZNF239, ASB13, NUP133, FERRY3, DCAF4L2, RASSF10, PIN4, BRWD1, UQCC6, NOL8, PFKM, ERLIN2, HSF5, ENPEP, GSTM3, BEST1, ZHX1, C8orf44, COX7B2
